Organism: Homo sapiens
Source: ChEA3 tissue library, muscle
Content: genes co-expressed with the factor in samples of this tissue

Co-expressed genes (300):
ENTREP2 ADNP2 SRC MEX3A YWHAZ FAM171A1 CHSY1 IGF2BP1 NUDT10 FSCN1 NUAK2 SP6 SINHCAF EFNA2 SEPTIN6 MACROH2A2 VANGL2 MDFI B3GALNT1 APBA2 LIMD2 HIC2 RAI14 TUBB2B TRIM27
NIPSNAP1 DNMT3B ARL5B VGLL4 ERF KCTD15 CDK14 NXPH2 RNF2 ITM2C PJA1 GJA1 SND1 FLNB GLI2 ZCCHC3 KIRREL1 KCNMB4 SPINDOC TLNRD1 GALNT8 HSP90B1 FGD1 MFHAS1 PTPN13
FZD8 EFNB1 ROBO1 SH3BP4 CMTM3 AL034550.1 SACK1H STARD3NL LLGL1 JAG1 ADGRG6 RYBP TMEFF1 AEN MEIS3P2 KDM5B NOL4L PABPC4L GLI3 PACS1 LPAR2 SMO SLC25A6 TVP23C-CDRT4 HNRNPA0
TTYH3 RGL1 VCL JADE3 GATA6 ARID3A CDH2 FAM163B NUDT11 DSC2 INPP5F RNF145 MARCKSL1 CASK LRATD2 AMOTL2 NINL DSG2 ZNF618 UNC5C AKIRIN1 TNFRSF10B EFNA4 EPHA2 CELSR3
CENPVL1 RP11-141O19.1 SALL4 NT5DC2 MSANTD3-TMEFF1 LUZP1 BNIP3P9 MYH10 ELFN1 GPC6 LIN28A CREB3L2 SPIN4 DCAF7 CRACD LRRC4C PLEKHA8 IGF2BP3 NECTIN2 SEPTIN8 MGAT3 SSBP3 AGRN TSPYL4 KIF5C
BTG3 SERP1 TRAFD1 WLS RPP25 SEMA5A DIPK2A F7 SGPL1 FOXO3B NID2 IGF2BP2 XXYLT1 HMGA2 RBM12 FBXL19 SALL2 MEX3C FOXP4 DACT1 CGNL1 TLX1 SULT4A1 NYAP1 SPIN1
SUCO PTPRD ARCN1 PTPN9 STRN4 SOX4 B3GNT2 ATXN7L3 CPXM1 CTNND1 PTPRF CRMP1 ARMCX2 FREM1 ENTPD4 KHDRBS1 GID8 ZBTB9 FIGNL2 MAGED2 ADGRL2 COPB1 EFNB2 NEK3 LRRC41
STX3 ZNF627 SELENOV CCNJL RBM15B ARF3 RAB31 RASL11B PYCR1 PHC1 SV2A GDI2 FERMT1 PHF21B NAB1 SOWAHC ST6GAL2 SLC7A3 SERPINH1 SESN2 SS18 ISYNA1 NME4 IGDCC3 AGPAT4
ARMCX6 GDF6 KCTD10 CBX2 CEP170 CAPRIN1 RP11-350D17.3 MYO9B SYNGAP1 TUSC3 TGIF2 CSRP2 NRAS SH3BP1 FANCF TES DLG3 TUBB TEAD2 SLC37A3 NONO URAD NRP2 DPYSL3 LSM11
DBN1 RAI1 SLC16A9 TARS1 ZNF711 EPHB4 MMP16 MDK SEPTIN7 DLG4 C17orf107 ZNF726 LPCAT1 SEC24A PHF24 PPP4R1 GNB4 COL18A1 MAP9 PARD6G WDR86 IGSF3 BRSK1 TDG UNC119
FZD2 XPNPEP1 EML4 AJUBA BAMBI ENC1 TBC1D9 MTCH1 GPR20 COPA PRMT2IP PBX2 ZNF702P F2RL1 ARHGAP42 CUL7 ZNF185 CEMIP2 GATA4 SMARCA1 MCHR1 GALE CMTM4 GPR143 TRIM28
TMEM125 GPR107 KDM1A SPRING1 EXT1 GNB1 CRISPLD1 ZBTB5 PHF13 TCF3 POGK DZIP1L PHGDH ZNF48 SERPINB9 FBN3 UBE2J1 GPRIN2 TMEM39A PGM3 ASIC2 TMEM88 TMEM167A PRXL2B PRMT6

Transcription factor: ZNF697 (zinc finger protein 697)
